Organism: Schizosaccharomyces pombe
Source: PomBase single-locus phenotype annotations

Genes whose perturbation gives this phenotype (1):
- rng10 (protein Rng10): rng10(751-950) (partial_amino_acid_deletion, Not assayed or wild type, microscopy) PMID:30840879

Further genes annotated to more specific terms (2):
- opy1 (protein opy1)
- tam41 (putative protein Tam41)

Phenotype: abolished lipid binding
A molecular function phenotype in which lipid binding by a gene product does not occur. The affected gene product may be encoded by the mutated gene, or by a different gene.
Identifier: FYPO:0006937
Synonyms: lipid binding abolished
Parent terms: is a abnormal lipid binding
Child terms with annotated genes: abolished membrane lipid binding (2)
